Organism: Pseudomonas aeruginosa PAO1
Source: Gene Ontology annotations
Aspect: biological process
Evidence codes: IDA direct assay

Genes annotated directly (1):
- ptrA (repressor PtrA): involved in, IDA PMID:21531801

GO term: stress response to copper ion
Any process that results in a change in state or activity of a cell or an organism (in terms of movement, secretion, enzyme production, gene expression, etc.) as a result of a disturbance in organismal or cellular homeostasis caused by a copper ion stimulus.
Identifier: GO:1990169
Synonyms: response to copper ion stress
Parent terms: is a response to copper ion; is a stress response to metal ion
